Organism: Sus scrofa
Source: Gene Ontology annotations
Aspect: cellular component
Evidence codes: IBA biological aspect of ancestor; IEA electronic annotation

Genes annotated directly (3):
- BBS4 (Bardet-Biedl syndrome 4): part of, IEA
- TTC8 (tetratricopeptide repeat domain 8): part of, IEA
- BBS5 (Bardet-Biedl syndrome 5): part of, IEA

Genes annotated directly: part of, IEA; IBA (5):
BBS2, BBIP1, BBS7, BBS9, BBS1

GO term: BBSome
A ciliary protein complex involved in cilium biogenesis. It consists of at least seven Bardet-Biedl syndrome (BBS) proteins and BBIP10. It moves in association with IFT trains through cilia (likely as an IFT-A/B adaptor or cargo), and is required for the integrity of IFT-A and IFT-B.
Identifier: GO:0034464
Synonyms: Bardet-Biedl syndrome complex
Parent terms: is a protein-containing complex; part of cilium
